Organism: Homo sapiens
Source: GenCC gene-disease validity submissions

Genes (1):
- GPR143 (G protein-coupled receptor 143): definitive (x-linked, ClinGen) PMID:7647783 PMID:8634705; strong (x-linked, PanelApp Australia) PMID:29761529 PMID:30555098

Disease: GPR143-related foveal hypoplasia
Identifier: MONDO:0700230
